Organism: Homo sapiens
Source: Enrichr library Rummagene transcription factors
Set type: gene sets mined from supplementary tables of open-access papers
Resource: https://rummagene.com/

Genes (1335):
AASS, AATF, ABCC4, ABCG2, ABHD11, ABHD5, ABTB3, ACKR3, ACSL3, ACSS3, ACTBL2, ACTL6A, ACY1, ADAM10, ADAM23, ADAM33, ADAM9, ADAMTS12, ADAMTS14, ADAMTS15, ADAMTSL1, ADAT1, ADCY1, ADCY6, ADGRA2,
ADGRB2, ADM, ADORA1, AFAP1, AGFG2, AGMAT, AHCY, AHCYL1, AHNAK, AHRR, AJUBA, AKR1B10, AKR1B15, ALDH1B1, ALDH3B1, ALKBH2, ALPG, ALPI, ALPP, ALS2CL, AMIGO1, AMOTL1, AMOTL2, ANGPT2, ANK2,
ANKH, ANKLE1, ANKRD13C, ANO4, ANO6, ANXA1, ANXA8, ANXA8L1, AOPEP, AP1M2, APOLD1, APRT, ARG2, ARHGAP10, ARHGAP18, ARHGAP23, ARHGAP29, ARHGAP31, ARHGAP9, ARHGEF10, ARHGEF10L, ARHGEF12, ARL9, ARSI, ASPA,
ASPH, ASS1, ASTN2, ATAT1, ATG5, ATIC, ATP11A, ATP13A3, ATP1A2, ATP2A3, ATP2B2, ATP5MC2, B3GALNT1, B3GNT5, B4GALNT1, B4GALNT3, BAIAP2L1, BASP1, BBC3, BCAM, BCAR3, BCL2L1, BCL2L11, BCL6, BCOR,
BCS1L, BEND7, BEX1, BEX2, BFAR, BHMT2, BICDL1, BIRC3, BLVRB, BMAL2, BMP2, BOLA2, BOLA2B, BPGM, BPI, BPIFA2, BSN, BUB3, BZW2, C1QBP, C1QTNF2, C1R, C1S, CACNA1I, CACUL1,
CADM3, CALB2, CALD1, CALHM2, CALHM5, CALM3, CAMTA1, CAP2, CAPN6, CARD11, CASP3, CASP4, CASP5, CAV1, CAV2, CAVIN1, CCDC137, CCDC51, CCDC78, CCN1, CCN2, CCNB1IP1, CCNYL1, CCNYL2, CCNYL3,
CCT7, CD177, CD24, CD47, CD70, CDCA7L, CDH3, CDK4, CDK5, CDK5R1, CDKN1A, CDKN1B, CDKN2A, CDKN2B, CDYL2, CEACAM19, CEBPD, CEBPZOS, CEMIP, CEP112, CFAP68, CFL2, CFLAR, CFP, CGNL1,
CHD5, CHGB, CHI3L1, CHN1, CHRD, CHRM4, CHST2, CHST3, CHST4, CIAO1, CIB2, CLCNKA, CLCNKB, CLDN15, CLDN2, CLEC3B, CLIC1, CLIC6, CLP1, CLTB, CLU, CMKLR2, CNIH3, CNN2, COA4,
COG5, COL12A1, COL14A1, COL16A1, COL1A1, COL1A2, COL26A1, COL3A1, COL4A5, COL5A1, COL6A3, COL8A1, COPB2, COQ4, COQ9, CORO2A, COX20, CPA1, CPA4, CPD, CPNE7, CRADD, CREB3L1, CREB3L2, CREG1,
CREG2, CRIM1, CRLF1, CRMP1, CROCC, CRYAB, CRYBB2, CRYZL1, CSDE1, CSF1, CSF2RA, CSNK1E, CSNK2A1, CSNK2A3, CTBS, CTNNA1, CTSL, CTSV, CTSZ, CUL1, CUX2, CX3CL1, CXADR, CXCL14, CXCL16,
CXCR5, CYB561, CYBRD1, CYP24A1, CYP2U1, CYP39A1, CYP4F11, CYP4F12, CYP4F2, CYS1, CYTL1, DAB2, DAG1, DAPK1, DAXX, DCAF4, DCAF4L1, DCAF4L2, DCAF6, DCAF8, DCT, DCTPP1, DCUN1D1, DDR2, DDT,
DDTL, DDX25, DENND3, DHPS, DHRS2, DKK1, DMKN, DNAAF5, DNAJB4, DNAJC3, DNAJC6, DNER, DOCK1, DPH2, DPM2, DPP4, DPYSL3, DPYSL5, DRAXIN, DRD2, DSE, DTX4, DUSP5, DZIP1, E2F8,
EBNA1BP2, EDN1, EDNRB, EEF1A1, EEF1A1P5, EEF1B2, EEF1D, EFEMP1, EGFR, EGLN1, EHD2, EHD4, EID2, EIF2AK1, EIF2AK2, EIF2AK4, EIF2B1, EIF3I, EIF3K, EIF4E3, EIF4EBP3, ELFN1, ELFN2, ELOA, ELOVL5,
EMP1, ENOX1, ENTR1, ENTREP1, ENY2, EPDR1, EPHA2, EPHB1, EPHX1, ERBB2, ESX1, ETS2, EVI5, EXOC6B, EXOSC2, EXOSC4, EXOSC5, F11R, F13A1, FADS3, FAM114A1, FAM167B, FAM171A1, FAM174B, FAM20C,
FAM43A, FAM78A, FAM78B, FAM89A, FANCE, FARP1, FARSA, FAS, FBL, FBLN1, FBLN5, FBLN7, FBN1, FBXL7, FBXO17, FBXO9, FCHO2, FERMT2, FEZ1, FGD4, FGD5, FHIP2A, FHOD3, FIGN, FKBP1A,
FKBP1C, FKBP5, FLNA, FLNB, FLNC, FLT4, FMC1, FMC1-LUC7L2, FMNL2, FMOD, FNBP1, FOSL2, FOXD2, FRMD3, FRMD4A, FRMD7, FSCN1, FST, FTH1, FXYD6, FXYD6P3, FYCO1, FZD1, FZD5, FZD6,
FZD7, G6PD, GABARAPL1, GABARAPL3, GABRA2, GABRE, GABRR1, GAD1, GADD45B, GAL, GALNT10, GALNT17, GALNT6, GALNT9, GAREM1, GATA4, GBP1, GBP2, GBP3, GCLM, GEMIN6, GFI1, GFOD2, GFRA3, GHR,
GINM1, GJC1, GLI2, GLI3, GLP1R, GLT8D2, GMFG, GNE, GNG4, GOLPH3, GPANK1, GPC1, GPC3, GPC4, GPM6B, GPNMB, GPR17, GPX1, GPX8, GRHL1, GSTM3, GTF2A2, GTF3C2, GUSB, HACD1,
HARS2, HDAC7, HDAC9, HECW1, HEG1, HHAT, HHLA1, HLA-DRA, HNRNPF, HOOK3, HOXA1, HOXB9, HOXC4, HOXC6, HPCAL4, HSBP1L1, HSD17B10, HSD17B2, HSPA4, HSPB3, HSPG2, HUNK, ICA1L, ID3, IDH1,
IFNGR2, IGF2, IGFBP5, IGFBP7, IGSF9B, IL17RD, IL2RB, IL6, IL6R, IMPDH2, INF2, INMT, INPPL1, INSR, INSYN1, INTS6, IP6K3, IPO4, IRAK1, IRX4, ISG20L2, ITGA1, ITGA10, ITGA3, ITGB1,
ITGB2, ITGB3, ITIH3, ITPA, ITPR2, ITPRIPL1, ITSN1, JCAD, JDP2, JOSD1, JPH2, KANK1, KAT2A, KCNC1, KCNIP1, KCNJ5, KCNK13, KCNK6, KCNQ2, KCTD11, KCTD20, KDM8, KIAA1210, KIAA1755, KIF13A,
KIF23, KIRREL1, KLF13, KLF2, KLHDC10, KLHDC7A, KLHL42, KLHL5, KLHL7, KPNA4, KRT15, KRT18, KRT75, KRT8, KRT80, L3HYPDH, LAIR1, LAIR2, LAMA1, LAMA5, LAMB2, LAMP3, LAMP5, LARS2, LAT,
LATS2, LAYN, LCP2, LCTL, LDLRAD3, LDLRAP1, LFNG, LGALS3, LGMN, LGR4, LHFPL6, LHX8, LIMD2, LIMS2, LIN28A, LIPH, LLGL2, LMBRD2, LMOD1, LOX, LOXL2, LOXL3, LPAR1, LPCAT2, LRP6,
LRRC15, LRRC17, LRRC18, LRRC8C, LRRN2, LRRTM2, LUZP1, LYN, LYZ, MACF1, MAFF, MAFK, MALL, MAN1C1, MANEAL, MAP1A, MAP2K4, MAP3K1, MAP3K21, MAP4K4, MAPRE3, MARCKS, MARCKSL1, MATN3, MAX,
MBNL2, MBP, MCC, MCUR1, MDFI, ME1, ME3, MEF2A, MEGF6, MEGF9, METRNL, METTL13, METTL2A, METTL2B, MEX3A, MFAP4, MFAP5, MFSD6, MGAT5B, MGLL, MGME1, MICAL3, MICOS13, MID1IP1, MID2,
MILR1, MLH1, MLLT3, MLPH, MMP1, MMP19, MMP24, MMP28, MMP9, MOK, MON1A, MORC4, MPV17, MRAS, MRM2, MRO, MROH1, MRPL15, MRPL24, MRPS16, MRPS18B, MRPS23, MRPS25, MRPS26, MRPS33,
MRTO4, MSC, MSLN, MSRB3, MTG1, MTMR12, MTMR14, MYADM, MYCL, MYCLP1, MYH14, MYH9, MYL12A, MYL12B, MYL4, MYLK3, MYO10, MYO1C, MYO1E, MYO5C, MYO7B, MYOF, MYORG, MYPN, NACC2,
NALCN, NALF2, NANOS1, NAV2, NCOA3, NDST1, NDUFS2, NECTIN2, NEDD4L, NEDD9, NEO1, NEU3, NEXN, NFASC, NFE2, NFE2L3, NFIB, NFKB1, NFX1, NFYA, NHERF1, NHP2, NHSL3, NIP7, NKD1,
NKX3-1, NME1, NMRAL1, NMRK1, NNT, NOC2L, NOP10, NOP16, NOP56, NOS1AP, NOTCH2, NPAS1, NPAS2, NPBWR1, NPPB, NPR3, NPRL2, NPTX1, NQO1, NR0B1, NR1H4, NR4A1, NRBP2, NRROS, NRXN2,
NSUN7, NT5DC1, NTN4, NTRK1, NUAK1, NUCB2, NUDCD1, NUDCD2, NXN, NXNL2, NXPE3, OCLN, ODF2, OLFM2, OPTN, OSBPL1A, OSMR, OSTM1, OTUD1, OTULINL, P2RX5, P2RX6, P4HA1, PA2G4, PABIR2,
PAFAH1B1, PAFAH2, PAK1, PALD1, PALMD, PALS1, PAM, PANX2, PAPLN, PARD6B, PARP8, PARVA, PATZ1, PBX1, PCDH12, PCDHGA11, PCDHGB5, PCSK5, PCSK9, PDCD1LG2, PDCD6IP, PDE11A, PDF, PDGFRB, PDLIM1,
PDLIM3, PDLIM5, PDP2, PDPN, PDSS1, PDXDC1, PDXDC2P, PEA15, PEAK1, PEAR1, PEG10, PES1, PFDN6, PFN2, PGM3, PGRMC1, PGRMC2, PHACTR2, PHACTR4, PHB1, PHB2, PHF10, PHF5A, PHKB, PHLPP2,
PICALM, PIEZO2, PIK3R5, PIM1, PIM3, PIP5K1A, PIR, PIWIL2, PKD1L2, PKD2, PKNOX2, PKP4, PLA2G2C, PLA2R1, PLAUR, PLCB4, PLCE1, PLEKHA6, PLEKHA7, PLEKHA8, PLEKHA8P1, PLEKHF2, PLEKHJ1, PLIN2, PLIN4,
PLK2, PLLP, PLOD2, PLP1, PLP2, PLPP4, PLS3, PLXNA4, PLXNB2, PMEPA1, PMVK, PNMA8A, PNP, PNPLA6, POLD2, POLR1C, POLR1E, POLR3D, PON2, POP5, POSTN, PPARG, PPFIA3, PPFIBP1, PPFIBP2,
PPIC, PPIF, PPM1F, PPM1K, PPP1R12B, PPP1R16B, PPP2CB, PPP2R5A, PPP4R4, PRAG1, PRDM13, PRDM5, PRICKLE1, PRKAG2, PRKAR1B, PROCR, PROSER2, PRPF19, PRPS1, PRR3, PRRG1, PRRG4, PRTG, PRXL2A, PSENEN,
PSMC4, PTCH1, PTGR3, PTH1R, PTHLH, PTPN14, PTPN22, PTPRJ, PTPRK, PTX3, PUS3, PWWP2A, PYGL, QKI, QRICH2, QSOX2, QTRT1, RAB11FIP1, RAB18, RAB2A, RAB36, RAB37, RAB3C, RAB3D, RAB3IL1,
RAB6B, RAB7B, RALB, RALGPS1, RALGPS2, RALY, RAMP2, RANBP2, RANGAP1, RAP1A, RAP1GAP, RAPGEF1, RAPGEF2, RAPH1, RARRES2, RASGRF1, RBM47, RBMS3, RBPMS, RBPMS2, RCAN1, RCC1, RCE1, RCN1, REEP1,
REEP3, REPIN1, RFK, RFTN1, RGCC, RGS14, RGS7, RGS9, RHBDF1, RIC1, RIMS4, RIPOR2, RMND1, RNF11, RNF122, RNF145, RNF149, RNF41, ROCK2, RPAIN, RPIA, RPL10A, RPL11, RPL13A, RPL17,
RPL18, RPL18A, RPL19, RPL22L1, RPL24, RPL26, RPL26L1, RPL27, RPL27A, RPL29, RPL30, RPL31, RPL34, RPL36A, RPL37A, RPL37AP8, RPL6, RPL8, RPLP0, RPLP0P6, RPLP2, RPP25, RPS11, RPS12, RPS15A,
RPS17, RPS18, RPS19, RPS2, RPS21, RPS23, RPS24, RPS27, RPS27A, RPS28, RPS29, RPS3, RPS4X, RPS5, RPS6, RPS7, RPS8, RRAS2, RRBP1, RRP12, RRS1, RTL5, RTN4R, RUBCNL, RUNX1,
RUVBL1, RUVBL2, S100A10, SACK1H, SAMD4A, SAPCD2, SAT1, SBDS, SBSPON, SCARF2, SCG2, SCRN1, SDC2, SEC22B, SEC23A, SEC24D, SEL1L3, SELP, SEMA3B, SEMA3F, SEPTIN10, SEPTIN2, SEPTIN4, SEPTIN6, SERPINA1,
SERPINA5, SERPINB9, SERPINE2, SERPINH1, SERTAD2, SETD7, SFXN4, SGCB, SGCD, SGCE, SGMS1, SGMS2, SH3BGRL2, SH3BP4, SH3BP5, SHC1, SHISA2, SHISA3, SHROOM4, SHTN1, SIGLEC15, SIPA1L1, SIRPA, SKA2, SLC12A7,
SLC13A5, SLC16A4, SLC16A5, SLC17A5, SLC1A3, SLC25A22, SLC25A30, SLC2A13, SLC35G1, SLC37A2, SLC39A8, SLC43A3, SLC44A1, SLC44A2, SLC45A2, SLC46A3, SLC47A1, SLC47A2, SLC4A5, SLC5A1, SLC66A3, SLC9A3, SLCO1B1, SLCO1B3, SLCO1B7,
SLFN12, SLFN12L, SLIT3, SMIM3, SMN1, SMN2, SMO, SMOC1, SMPDL3A, SMURF2, SNAP23, SNED1, SNRPE, SNX1, SNX10, SOCS2, SOCS6, SORBS1, SORD, SORL1, SORT1, SOWAHC, SP110, SPAG7, SPART,
SPATA2, SPECC1, SPOCK2, SPOUT1, SPP1, SPPL2A, SPRED2, SPRY2, SPRY4, SPTAN1, SPTB, SPTBN1, SPTBN5, SQOR, SRD5A1, SRD5A3, SRM, SRPX2, SSBP1, SSPN, SSRP1, STAC, STK3, STK32A, STK35,
STMN3, STOM, STOML2, STON1, STON1-GTF2A1L, STT3B, STX11, STX1A, STXBP5, STXBP6, SVIP, SWAP70, SYDE1, SYDE2, SYNE2, SYNJ2, SYNPO, SYNPO2L, SYP, SYT11, SYT13, SYTL4, TAX1BP3, TBC1D8B, TBC1D9,
TBX3, TCAF2, TCAF2C, TCF7L1, TCOF1, TEAD1, TEAD4, TEK, TENM3, TENT5B, TENT5C, TEX14, TF, TFE3, TGFB2, TGFBI, TGFBR2, TGFBR3, THBS1, THBS2, THG1L, THSD1, THTPA, TIAL1, TIE1,
TIMM13, TIMM8A, TIMP3, TINAGL1, TJP1, TKFC, TLCD2, TLCD4, TLL2, TMEM101, TMEM106C, TMEM139, TMEM145, TMEM163, TMEM177, TMEM179, TMEM200A, TMEM204, TMEM208, TMEM230, TMEM233, TMEM255A, TMEM43, TMEM59L, TMEM64,
TMEM92, TMOD3, TMPRSS3, TNFRSF10A, TNFRSF10B, TNFRSF10C, TNFRSF10D, TNFRSF12A, TNFRSF1B, TNFRSF21, TNFSF18, TNFSF9, TNIK, TNMD, TNNI1, TOE1, TOMM5, TOP1MT, TP53I11, TP63, TPD52L1, TPM1, TPTEP2-CSNK1E, TRAF5, TRAIP,
TRAK1, TRAK2, TRAM1, TRAM2, TRIB2, TRIM14, TRIM24, TRIM29, TRIM37, TRIM67, TRIM9, TRIML2, TRIP10, TRMT1, TRNP1, TSC22D1, TSEN2, TSPAN18, TSPAN33, TSR1, TTC33, TTC39C, TTLL12, TTYH2, TUB,
TUBA1A, TUBB2B, TUBB3, TUBB6, TUFT1, TVP23B, TVP23C, TVP23C-CDRT4, TWNK, TXN2, TXNDC11, TXNRD1, TYRP1, U2AF2, UBE2G1, UBE2J1, UBE2K, UBE2QL1, UBE2W, UBIAD1, UBL7, UBR3, UBR5, UBTD2, UBXN10,
UCP2, UGT3A1, UGT3A2, UGT8, ULK2, UNC13A, UNC5C, USP12, USP18, USP32, USP41P, USP43, USP48, USP6, UTP14A, UTP14C, UTP25, UTP4, VARS1, VARS2, VASN, VCAN, VCL, VGF, VILL,
VPS37C, VSTM2L, VTN, WDR12, WDR26, WDR3, WDR4, WDR46, WDR77, WHAMM, WIPF1, WNT5A, WNT5B, WRAP73, WTIP, WWC1, WWC2, WWP1, XDH, XYLT1, YAP1, YBX3, ZBED4, ZHX3, ZIK1,
ZMAT4, ZNF185, ZNF219, ZNF281, ZNF3, ZNF551, ZNF618, ZNF691, ZNF7, ZSWIM4

Set: PMC8143797-elife-62857-fig3-data2.xlsx-DEgenes SW872 TAZ-CAMTA1 Vs EV-Gene CAMTA1
Study: PMC8143797
